microRNA set: negative regulation of lncRNA transcription (GO:0140744)
Species: Homo sapiens
Database: miEAA, GO Annotations indirect mature

microRNAs (86):
hsa-miR-1207-5p hsa-miR-1224-5p hsa-miR-129-5p hsa-miR-1299 hsa-miR-155-5p hsa-miR-17-5p hsa-miR-1827 hsa-miR-183-5p hsa-miR-193a-3p hsa-miR-193b-3p hsa-miR-19a-5p hsa-miR-19b-1-5p hsa-miR-19b-2-5p hsa-miR-218-5p hsa-miR-26b-5p hsa-miR-3065-3p hsa-miR-30a-3p hsa-miR-30a-5p hsa-miR-30b-5p hsa-miR-30c-5p hsa-miR-30d-5p hsa-miR-30e-5p hsa-miR-3136-3p hsa-miR-3163 hsa-miR-320a-3p
hsa-miR-331-3p hsa-miR-34a-5p hsa-miR-361-3p hsa-miR-3650 hsa-miR-3672 hsa-miR-3677-5p hsa-miR-3910 hsa-miR-3915 hsa-miR-423-3p hsa-miR-4302 hsa-miR-4423-5p hsa-miR-4436a hsa-miR-4455 hsa-miR-4650-5p hsa-miR-4689 hsa-miR-4690-5p hsa-miR-4711-5p hsa-miR-4725-5p hsa-miR-4747-5p hsa-miR-4751 hsa-miR-4763-3p hsa-miR-4782-5p hsa-miR-4802-5p hsa-miR-5000-3p hsa-miR-5004-5p
hsa-miR-504-5p hsa-miR-5094 hsa-miR-516b-5p hsa-miR-5196-5p hsa-miR-541-3p hsa-miR-5706 hsa-miR-605-3p hsa-miR-6077 hsa-miR-6128 hsa-miR-6165 hsa-miR-6501-5p hsa-miR-6510-5p hsa-miR-6513-3p hsa-miR-6514-5p hsa-miR-654-5p hsa-miR-663b hsa-miR-6721-5p hsa-miR-6733-3p hsa-miR-6778-3p hsa-miR-6808-5p hsa-miR-6858-5p hsa-miR-6864-3p hsa-miR-6871-3p hsa-miR-6879-5p hsa-miR-6885-3p
hsa-miR-6893-5p hsa-miR-7-5p hsa-miR-7155-3p hsa-miR-744-3p hsa-miR-7978 hsa-miR-8055 hsa-miR-8076 hsa-miR-875-3p hsa-miR-92b-3p hsa-miR-940 hsa-miR-9500
